Organism: Drosophila melanogaster
Source: Alliance of Genome Resources disease annotations
Evidence codes: IEA electronic annotation

Associated genes (1):
- Sans (Scaffold protein containing ankyrin repeats and SAM domain): implicated via orthology, IEA based on USH1G (Hsa), Ush1g (Mmu)

Disease: Usher syndrome type 1G
An Usher syndrome type 1 that has material basis in caused by homozygous or compound heterozygous mutation in the USH1G gene on chromosome 17q25.
Identifier: DOID:0110834
Synonyms: USH1G; Usher syndrome type IG
Parent terms: is a Usher syndrome type 1
